phosphatidylserine decarboxylase activity
Pseudomonas aeruginosa PAO1, Gene Ontology annotations

Catalysis of the reaction: H+ + phosphatidyl-L-serine = CO2 + phosphatidylethanolamine.

Identifier: GO:0004609
Parent terms: is a carboxy-lyase activity
Aspect: molecular function
Evidence codes: IBA biological aspect of ancestor; IEA electronic annotation

Genes annotated directly (1):
- psd (phosphatidylserine decarboxylase): enables, IEA; IBA
